Organism: Mus musculus
Source: miEAA, miRTarBase mature

microRNAs (1):
- mmu-miR-425-5p

microRNA set: Dzip1
